# Cortical amygdalar area, anterior part, layer 1

Organism: Mus musculus
Source: Enrichr library Allen Brain Atlas
Set type: genes expressed above or below the brain average in a brain structure
Resource: http://www.brain-map.org/

Up-regulated or higher (301):
Abca8b, Abcg2, Acot8, Acy1, Adamts13, Adcy4, Adcy5, Adcy6, Adm, Afp, Ahsg, Aldh18a1, Aldh6a1, Alkbh2, Amigo3, Ankmy1, Antxr2, Antxrl, Anxa10, Apln, Atpsckmt, Aurkb, B3gat2, Bambi, Bcl9,
Bcl9l, Bik, Bloc1s1, Bub1, C11ORF65, C15ORF48, C16ORF93, C19ORF25, C2ORF82, C4ORF17, C6ORF165, C9ORF135, Ca13, Ca5a, Ca8, Capn9, Casz1, Cav1, Ccdc122, Ccdc14, Ccdc63, Ccdc93, Ccnb1, Ccrl2, Cd3d,
Cd74, Cdc42ep5, Cdh16, Cdhr1, Cdon, Cfap251, Cfb, Chad, Chpt1, Clca1, Cldn10, Clec11a, Cnga2, Col5a2, Col6a6, COMMD3-BMI1, Cops8, Crabp2, Crip3, Crisp1, Crisp2, Crtap, Scp2, Cyp2e1, CYP3A7,
Dach2, Dctd, Ddx3y, Det1, Dhrs11, Dlg5, Dmbt1, Dmrtb1, Dpep1, E2f2, Ears2, Eddm3b, Elmo3, Emg1, Emp3, Entr1, Epx, Ercc6l, Erlin1, Ern2, F13b, Fahd1, Fam111a, Fastkd5, Fbxo16,
Fbxw9, Fcgr2b, Fign, Foxl1, Fut2, Gata3, Gbp4, Gcc2, Gcgr, Gdf5, Gin1, Gins4, Glra3, Gmds, Gnat2, Gnaz, Gnb1l, Gnrh1, Golph3l, Gpa33, Gpr6, Gprc6a, Grin3a, Gstcd, Gtf2h1,
Hand1, HIST1H2BI, Hltf, Hsd17b2, Hsd3b1, Hyal1, Icos, Igbp1, Il17b, Il2rg, Ildr1, Ino80c, Irak3, Kcne4, Kcnj16, Kcnk5, Klk10, Klk12, Kprp, Kremen2, KRTAP13-2, Lancl2, Las1l, Lat, Lck,
Lipi, Lmo7, LOC100129924, LOC102288414, Lpin3, Lrba, Lrrc18, Lrrc69, Lrriq3, Ltbp1, Macrod1, Mad2l1bp, Marcksl1, Mcat, Mcoln2, Mdh1b, Meltf, Mfng, Morn2, Mpo, Mpzl3, Mrgprx2, Mrps18c, Ms4a3, Mst1r,
Mtmr10, Mucl3, Mycbp, Mylk3, Nanp, Nans, Ndn, Ndufaf3, Nhlrc2, Nipbl, Nle1, Nlrp4e, Nrtn, Nt5dc2, Nup43, Nupr1, Nutf2, Osgin1, Pah, Pak3, Paqr3, Pbld1, Pde6a, Pdk4, Ggt1,
Pigm, Pign, Piwil1, Plac1, Plekhf1, Pnck, Pou2af1, Pou2af3, Ppp1r7, Prkab1, Proc, Prph, Prr15l, Prss21, Prss46, Ptger4, Pth1r, Ptpn6, Pum1, Pxmp2, Pxn, Rab19, Rab20, Rasl11a, Rcc1l,
Rftn1, Rnase12, Rnpepl1, Robo4, Rsu1, Rtl3, Rubcnl, Saa1, Scgb3a2, Scn5a, Sdcbp2, Sectm1b, Sele, Septin6, Wbp4, Sgms2, Shmt2, Sim1, Slc16a8, Slc22a12, Slc25a22, Slc34a2, Slc41a3, Slc43a1, Slc44a3,
Slc52a2, Slc67a2, Lat2, Smc4, Smyd3, Snip1, Soat2, Sox18, Spaca1, Spon2, Sstr5, St14, Tacr1, Tasp1, Tbpl1, Tceal9, Tcf23, Tek, Tekt3, Timm50, Tmc4, Tmem120b, Tmem129, Tmem154, Tmem168,
Tmem213, Tmem52, Tmie, Tmlhe, Tnfaip3, Tns2, Tpd52l1, Tram1l1, Trib3, Trim28, TTC30A, Uhrf1, Umod, Vdr, Vil1, Wdr55, Wnt1, Wnt3a, Xrcc6, Zbtb49, Zbtb7c, Zfp263, Zfp28, Zfp354a, ZNF606,
Zswim3

Down-regulated or lower (300):
Psmg1, Gdf3, Eno2, Bach2, Lyrm4, Cpvl, Cntnap2, Zfp91, TNFRSF10A, Eea1, Psat1, Tut1, Tlcd3b, Atp6v1g2, St6gal2, Adck5, Cct6a, Senp8, Adam15, Scarb2, Pdia6, Tmt1a, Gnb3, Atr, Klhl9,
Slc25a39, Ptprm, Zranb1, Rragc, Mtss1, Fnbp1, Phkb, Asl, Dmap1, Acot13, Ptchd1, Tbce, Scaf11, Neu1, Rbm15b, Cox5a, Abhd14a, E2f1, Med18, Kifap3, Dnajb8, Atp5f1a, 6430548M08Rik, Eeig1, Snx14,
Hpf1, Psmd7, KIAA1279, Nfat5, Itgb1bp1, Idh3g, Kctd3, Med19, Gcn1, Pcid2, Or52b4, ZNF23, Ralgds, Iws1, Dnajc11, Hspa4, Kcnc2, Scand1, Tkfc, Abi1, Dhdds, Npc1, Tmem242, Bphl, Pnn,
Ddx55, Elac2, Ring1, Slc28a3, Trpm2, Immt, Slco3a1, Tifa, Kif13a, Dmac2l, Tspan17, Noc2l, Adamtsl3, RPS4Y1, Zmynd19, Tubb2b, Tpi1, Paf1, Arfip2, Cxxc4, Cox4i1, Kif5a, Atp1b3, Drg1, Dbi,
Nudcd1, Arhgef10l, Hspa8, Srrm4, C20ORF27, Med12l, Adipor2, Btla, Dusp10, Tecr, C14ORF166, Stk25, Nfatc3, Rgs9bp, Bbc3, Timm13, Clk1, Mvd, Snx32, Slc27a4, Pold4, Ciz1, Phlpp1, Ube3c, Dpysl2,
Rufy2, Fgf1, Hsp90b1, Ndufs3, Pcdhb15, OR13C8, Adprh, ISY1-RAB43, Slc35b1, Tbcd, Tom1l2, Chchd3, Rnf13, Zbtb40, Pik3ip1, Gpm6a, Opa1, Mta3, Nars1, Lypla1, Agl, Nr1d2, Gtf2b, Psme3ip1, Amn,
Gadd45a, KIAA0930, Bsdc1, Eid1, Cpne1, Eif4a2, Ddit3, Tuba1a, Gpc2, Taf15, Acsl6, Gins1, Cdk5, Ubn2, Fam193a, Limk2, Suclg1, Maea, Pcgf2, Tm7sf3, Tnrc6a, Alms1, Col27a1, Men1, Faf2,
Cox7b, Rrp1b, Scnm1, Stox1, Cplx1, Vapb, Wscd1, Tsga13, Fto, Reps2, Kcna2, Ank, Rab21, Rgs5, Hdx, CLCA4, Nfx1, Nfatc2, Gart, Syce1, Glb1l3, Rabac1, Klhdc8a, Llgl1, Actr1a,
Ivd, Akr1b1, C1galt1c1, Gfi1b, Kbtbd11, Actg1, Gpat4, Snw1, Ik, Hcn4, Antkmt, Chgb, Optc, Rnd3, Ghitm, Sqstm1, Pi4k2a, Nudt18, Drc4, Cops5, Dcaf8, Atp11a, Has2, C1ORF27, Cd1d1,
Cct7, Idua, Cttnbp2nl, Acbd4, Cops3, Nfasc, Wnk1, Pmm2, Vezf1, Atp2a2, Hif1a, Copa, Oat, Prep, Nap1l3, Nr1i2, Sik3, Ankrd34b, Gdpd3, Ubxn8, Slc12a5, Cdc50a, Zswim5, Trap1, Cadps,
Dok1, Mtrex, C9orf72, Iars2, Col2a1, Pgap4, Rpl15, Tmem33, Tpd52l2, Clta, Dnm1, Mus81, Ascl2, Zdhhc9, Nrbp1, Syne1, Slc5a12, Arid4b, Pptc7, Wnt6, Txndc17, Idh3b, Prkra, Lrrc46, Pdcl3,
Thy1, Hoxa5, Zfp30, Prkn, Rhbdl1, Fbxw5, Stard5, Sfn, Ccdc97, Cldn11, Sirt2, Atrx, Mlph, Snph, Tspan3, Snapc3, Utp15, Rdh14, Get3, ACSM2A, Ruvbl2, Sod1, Fbxl5, Ckap5, Bcat1
